# MARK3

Organism: Homo sapiens
Source: Harmonizome dataset Kinase Library Serine Threonine Kinome Atlas
Set type: kinase
Association: substrate-kinase associations from high-thorughput phosphoproteomics data
Measurement: protein phosphorylation by PSPA

MAP/microtubule affinity-regulating kinase 3. The protein encoded by this gene is activated by phosphorylation and in turn is involved in the phosphorylation of tau proteins MAP2 and MAP4. Several transcript variants encoding different isoforms have been found for this gene. [provided by RefSeq, Oct 2011] (NCBI Entrez Gene Database, 4140)

Genes (100):
GALNT2, PFDN4, ISCU, TNS3, EIF4G3, ATF4, EP300, YLPM1, ARHGAP30, LMO7, TIAM1, PLK1, KIF23, PLEKHM3, R3HCC1, SMTN, PPIP5K1, MAP3K7, MACC1, SENP7, REM2, SPHK2, SKIC2, CDK17, PDZD2,
RRAD, NAV1, CFTR, SELENON, FYTTD1, KIAA1614, SH3BP4, SHROOM4, ZNF609, USP40, SCEL, HDGFL2, RANBP2, RANBP1, ZDHHC8, PGAM4, TOR4A, NPR1, KMT2D, AKAP5, LRFN1, SP140, CERT1, MTMR4, PIM3,
TC2N, DENND1A, KCNN3, KCTD20, TDP1, ATAD2, AJM1, DVL3, JAKMIP2, JAKMIP1, SYNE2, KIAA1217, HERC4, UVSSA, ADCY6, KCNA5, RAPGEF2, RFFL, RGS3, NCOA6, OTOP3, KLC4, DOCK7, FAM91A1, FLNA,
HDAC7, KANK2, AKAP11, SH2D3C, SF1, NOP58, NOP56, EPN2, EIF3M, INPP5E, SCLT1, RELCH, LSR, MTCL2, SRCAP, RGS10, NUP98, NSUN5, RSBN1, TMCC3, CAVIN2, NEK6, CCDC88B, PLA2G4C, GPR174
